dihydroorotate dehydrogenase activity
Xenopus laevis, Gene Ontology annotations

Catalysis of the reaction: (S)-dihydroorotate + A = AH(2) + orotate.

Identifier: GO:0004152
Parent terms: is a oxidoreductase activity, acting on the CH-CH group of donors
Child terms with annotated genes: dihydroorotate dehydrogenase (quinone) activity (1)
Aspect: molecular function
Evidence codes: IEA electronic annotation

Genes annotated directly (1):
- dhodh.L (dihydroorotate dehydrogenase (quinone) L homeolog): enables, IEA
